Organism: Homo sapiens
Source: miEAA, NPInter precursor

microRNAs (1):
hsa-mir-4466

microRNA set: RP11-358B23.1
